# pro-b-lymphocyte

Organism: Homo sapiens
Source: Harmonizome dataset TISSUES Text-mining Tissue Protein Expression Evidence Scores
Set type: tissue
Association: protein-tissue associations from automated text-mining of biomedical literature
Measurement: association by text-mining

B cell differentiation and maturation occurs at the progression from pro-B to pre-B and into the mature B cell stages. (BRENDA Tissue and Enzyme Source Ontology, BTO_0003104)

Genes (656):
PAX5, EBF1, PAX2, TCF3, IL7, RAG2, RAG1, CD19, CD79B, HLF, IL7R, FLT3, CLPS, PREB, BTK, SLC6A7, PTPRC, NFIL3, BCR, SPIB, CTCF, BLNK, DNTT, IL3, SOX4,
VPREB1, CD34, KITLG, CD79A, RUNX1, IRF4, STAT5B, CRLF2, GON4L, ALKBH1, ATP11C, SYK, AFF1, IGH, TSLP, CXCL12, ETV6, YY1, FCRL3, FIZ1, CD24, FCRL4, XRCC4, FNIP1, JAK3,
RAD21, EVI2B, FOXO1, SLAMF8, FCRL1, IGLL1, JAK2, BANF1, P2RY8, DCXR, STAT5A, CD93, ID1, FCAMR, TYK2, SPI1, BLK, PKNOX1, CD38, SPIC, HOXD9, CR2, IL21R, ID2, IKZF1,
IL10RA, TLE2, GMPS, CD5, LYN, TGIF2, HOXA9, POU2AF1, CD4, CXCL13, H3-7, BCL2L1, H3-3A, H3-3B, CD22, EMB, ABL1, TEF, TP53, SLAMF7, JAK1, TNFRSF21, PRKDC, GRB2, PRKCH,
FBXO7, IL15RA, TAL1, MST1, CD40LG, ZHX2, EP300, CD40, EVPL, TCF12, CD72, SPN, ANXA8, ZCCHC7, LEF1, CRTAM, NOTCH1, IL1RAP, FOXP1, EPOR, SIVA1, APAF1, RETREG1, TAC4, IGHV3-9,
TOPBP1, HOXC4, CBL, JCHAIN, SMARCC1, DLK1, CCL25, CCND3, SOCS3, REL, EZH2, VAV1, SUMF1, PBX1, DLL1, CXCR4, XBP1, TCF4, SRSF3, CD27, AICDA, FGFR3, TGFB1, MYC, LCK,
CCND2, MATK, SLAMF6, TLE4, OR4N4, ERN1, FUT8, CSF3R, STAT1, CSF2, POU2F2, NFKBIA, SULF2, BACH2, PTPN11, RGS1, ONECUT1, IL1A, CDH17, LIN28B, HAS2, BAX, IL6ST, BCL2A1, IL4R,
COL14A1, HOXA4, NFKBIB, SOCS2, CD7, HMGB3, IL4, IKZF3, CES2, CRKL, BCL2, STAT3, RNF34, NEDD9, RELB, IRF8, XRCC6, FYN, HYAL1, NPTN, CANX, BCL2L11, BCL6, TLE1, HOXB4,
SULF1, CSF2RA, SMAD3, RGS16, TNFSF13B, TLK2, THY1, BCL11A, ADRA1D, SRC, PIM2, EPRS1, IL2, AKT1, DOK1, LIG4, VPREB3, PTPRD, DAXX, ITGA4, TNK1, LCP2, ITGA5, CD9, GAB2,
HRAS, NAMPT, BATF, EMC10, IGLV7-43, HOXB8, IL2RA, IRAG1, AKAP17A, PLCG1, IL9, PTPN12, SLC3A2, PDGFRA, MST1R, FOS, MAP6D1, IRF2, IL34, EED, BTC, CD82, CRK, KLRC3, SCIN,
DCLRE1C, NFKBIE, MYB, CHL1, DSTN, GCAT, PDGFRB, SLC1A7, MPL, PI3, IGHV3-30, PTPRCAP, CASP3, GBP1, SLC4A3, COL5A1, MME, HOXB5, CD44, SPTA1, PBX2, SELL, JUND, OSM, CCNC,
CD33, INSR, STAT6, EML4, NPM1, FN1, POU2F1, TEC, FCGR2B, EIF3A, ZFP36, AP1M2, CASP8, SIGLEC10, KIF5B, IGLC7, AP2M1, UTP3, FGFR1, ATP9A, HOXB7, NDUFA5, CUX1, IL1RN, CD37,
PBX3, JUN, TOM1, LIG1, SELENBP1, CSF1R, CAND2, CCRL2, SMPD2, AHR, ASRGL1, MNX1, SRI, HCK, EFNA5, CD53, IKBKB, LTK, SPIDR, IL5, NOL4L, CDKN2A, DCP1A, ZNF521, TCL1A,
PBXIP1, KLHL6, PLCG2, AQP3, CDKN1B, FCER2, MEIS1, TICAM2, DDX51, VCAM1, CDKN1A, AHI1, CIAPIN1, CFLAR, PTPN3, TBL1XR1, LSP1, TARP, CD70, FUT4, LAPTM5, ECM2, PFDN1, GPX7, CTRL,
AUTS2, KMT2A, PLEK, LY96, IL5RA, SDC1, MYL10, TOP2B, ABHD2, PCDHGA12, IGHV5-51, PNMA6A, GATA2, ZBTB1, HIPK1, PMPCB, BLID, MDM2, PITPNC1, SLC22A16, NEXN, CASP9, ID4, WNT16, ABL2,
ARID5B, TFPT, PTPN1, TRAC, ANXA5, CD180, CREBL2, MERTK, RPL38, FGF5, INPP5D, CD86, TNF, RPS11, KLF3, CD80, ETS1, PIK3R2, BCL2L14, ICAM1, SH2D1A, HSPA5, SF1, IGHD3-10, IGHG1,
CEBPE, PNO1, CCL13, DHODH, MLLT1, IGHV4-39, RFC2, TFRC, ISG20, IGHA1, ZC3H12D, RRAS, ENPEP, OSGEP, CXCL9, TEX11, WNT10A, ETV7, ALK, IL6, CCR8, ASXL1, ATRIP, IGHV1-2, LPO,
HLA-DPA1, ATM, IL11, HLA-DPB1, CFL1, SNRPE, FCRLB, CCL16, ELL, MRO, CCL19, MTOR, EVI5, CCR3, ATMIN, CEBPG, HDAC9, VIL1, LIFR, GADD45B, ROCK1P1, IGKC, THPO, ITGA6, PBX4,
ACO1, CCND1, LY9, IGHV4-34, INS, FPGS, HLA-DOA, PTPRA, IPO4, HOXD4, ISG15, NR3C1, CXCR5, ROR1, BMF, PKNOX2, C4A, IKBKG, IL12RB1, CD58, BST1, EPHB4, CADM1, FKBP1A, EGFR,
TNFRSF13C, IL1B, SATB1, BCL3, FES, ADGRG6, CD69, MSH2, RPL23A, CD74, SECTM1, TCL1B, ITGAL, ROCK1, GFI1B, RB1, TMPO, HP, TYROBP, G3BP1, CD164, TNFSF10, ENG, CST7, ATP10A,
E2F1, FXYD5, FER, HPR, NAPRT, PRDX6, SLC1A5, CCR2, SIRPA, DCAF1, SSR1, NFKB1, NELFB, TLR10, ACP3, C11orf40, CTNNBL1, CNTN2, TRAF3, NOTCH2, LPAL2, TMEM11, IGHG2, RAB5C, DCT,
HOXA6, LAT, SPTB, CALCA, SP3, CLIC2, LY86, SBF1, FOXO4, HTRA2, PIK3R1, CABLES1, GPC2, CD83, SSBP2, HSPA4, IL1R1, PSMD4, SRPRA, RFXANK, CARS1, FCRLA, PTS, PXN, TLR4,
DDN, ICAM2, DAZAP1, CDKN2C, EFNB2, MALT1, CD47, IFNLR1, SMAD1, SELPLG, ZMYM2, NUCKS1, CTCFL, IGF1, WLS, DACH2, PARP1, GPR162, MUS81, MARS1, PTPRF, TNFRSF1A, CDKN2D, ULBP2, H2AX,
ITK, MXD1, IL2RG, IFNA1, IFNAR2, HNRNPU, HOXC5, CCL4L2, SLPI, CLTA, AFF2, NF2, EHMT2, CD81, SPG7, RPP21, NCS1, CCL4L1, ARHGAP21, DNAJB9, CD99, APBA1, CES1, PDXK, PML,
PACSIN2, GHR, CCNF, MRPL12, CAPG, HLA-B, SH2B3, PRKCB, CXCR3, CDK4, CD48, CR1, ITGAM, AKAP8, SEBOX, LGMN, TMEM132D, MLLT3, PRMT1, RIPK1, TNFRSF10A, RBSN, ITGA2, LIM2, MAPK8,
PRLR, CDK2, XRCC1, SMPD1, GATA3, LIG3, NOTCH2NLA, DUSP16, CXCR1, DHH, BCL9, NOP56, TYRO3, RAD51, PRDM9, AREG, PRKN, MAD2L1P1, FCMR, CCR7, RETN, SELE, PTPA, FOXP2, PHC1,
HMGB2, DGCR8, KLF13, GCNT1, OAT, CDK1
